# PC(22:5(7Z,10Z,13Z,16Z,19Z)/P-18:1(11Z))

Organism: Homo sapiens
Source: Harmonizome dataset HMDB Metabolites of Enzymes
Set type: metabolite
Association: protein-metabolite associations by manual literature curation
Measurement: association by literature curation

Genes (77):
ABCB4, APOA5, ARFGAP1, ATP10A, ATP10B, ATP10D, ATP11A, ATP11B, ATP11C, ATP8A1, ATP8A2, ATP8B1, ATP8B2, ATP8B3, ATP8B4, ATP9A, BDH1, CEPT1, CHKA, CHPT1, CLC, LCAT, LPCAT1, LPCAT2, LPCAT3,
LRAT, LYPLA1, LYPLA2, MOGAT2, PCTP, PCYT1A, PCYT1B, PEBP1, PEBP4, PEMT, PITPNA, PITPNB, PITPNM1, PITPNM2, PITPNM3, PLA2G10, PLA2G12A, PLA2G12B, PLA2G15, PLA2G1B, PLA2G2A, PLA2G2C, PLA2G2D, PLA2G2E, PLA2G2F,
PLA2G3, PLA2G4A, PLA2G4B, PLA2G4C, PLA2G4D, PLA2G4E, PLA2G4F, PLA2G5, PLA2G6, PLB1, PLCD3, PLD1, PLD2, PLD3, PLD4, PLD6, PLSCR1, PLSCR2, PLSCR3, PLSCR4, PLSCR5, PLTP, PNPLA6, PTDSS1, SCGB1A1,
SGMS1, SGMS2

Link: http://www.hmdb.ca/metabolites/HMDB08720
